microRNA set: Cxxc4
Species: Mus musculus
Database: miEAA, NPInter mature

microRNAs (5):
mmu-miR-1953 mmu-miR-1938 mmu-miR-342-3p mmu-miR-124-3p mmu-miR-92a-2-5p
